Organism: Gallus gallus
Source: Gene Ontology annotations
Aspect: biological process
Evidence codes: IBA biological aspect of ancestor; IEA electronic annotation; ISS sequence or structural similarity

Genes annotated directly (6):
- DTL (denticleless E3 ubiquitin protein ligase homolog): involved in, IEA; ISS
- PCLAF (PCNA clamp associated factor): involved in, IBA
- PCNA (proliferating cell nuclear antigen): involved in, IBA; IEA; ISS
- PRIMPOL (primase and DNA directed polymerase): involved in, IBA; IEA
- REV1 (REV1, DNA directed polymerase): involved in, ISS
- SPRTN (SprT-like N-terminal domain): involved in, IBA; IEA

Genes annotated directly: involved in, IEA (4):
REV3L, POLN, PPP1R36, POLK

Further genes annotated to more specific terms (5):
POLH, POLQ, POLD1, POLE2, MAD2L2

GO term: translesion synthesis
The replication of damaged DNA by synthesis across a lesion in the template strand; a specialized DNA polymerase or replication complex inserts a defined nucleotide across from the lesion which allows DNA synthesis to continue beyond the lesion. This process can be mutagenic depending on the damaged nucleotide and the inserted nucleotide.
Identifier: GO:0019985
Synonyms: bypass DNA synthesis
Parent terms: is a DNA damage tolerance; is a DNA synthesis involved in DNA replication
Child terms with annotated genes: error-prone translesion synthesis (8); error-free translesion synthesis (2)
